# Nsc, Neocortex

Organism: Mus musculus
Source: singleCellBase
Tissue: Neocortex

Markers, PMID 33053360 (2):
Prom1 Gfap

Papers: LRIG1-Mediated Inhibition of EGF Receptor Signaling Regulates Neural Precursor Cell Proliferation in the Neocortex
